Organism: Homo sapiens
Source: Harmonizome dataset HPO Gene-Disease Associations
Set type: phenotype
Association: gene-phenotype associations by mapping disease genes to disease phenotypes
Measurement: association by data aggregation

Genes (52):
ABCB6, ALAD, ALAS2, BLM, C4A, CHD2, CPOX, CYBA, CYBB, DDB2, DHCR7, EPM2A, ERCC1, ERCC2, ERCC3, ERCC4, ERCC5, ERCC6, ERCC8, FECH, FERMT1, GATA1, GJB3, GJB4, GTF2H5,
HFE, LIG4, MVK, NBN, NCF1, NCF2, NCF4, NDN, NHLRC1, NSUN2, PCNA, PEPD, POLH, PPOX, RECQL4, SAMHD1, SLC6A19, SNRPN, TP63, TREX1, TYRP1, UROD, UROS, UVSSA, WNT10A,
XPA, XPC

Gene set: cutaneous photosensitivity
An increased sensitivity of the skin to light. Photosensitivity may result in a rash upon exposure to the sun (which is known as photodermatosis). Photosensitivity can be diagnosed by phototests in which light is shone on small areas of skin. (Human Phenotype Ontology, HP_0000992)
Link: http://compbio.charite.de/hpoweb/showterm?id=HP:0000992
